Gene list: MP_ABSENT_SCALA_MEDIA
Species: Mus musculus
Database: MSigDB 2026.2.Mm, Mammalian Phenotype Ontology
Description: missing spiral tube within the cochlea that contains the organ of Corti, the neuroepithelial receptor organ for hearing
Exact source: MP:0000033

Members (5):
Gbx2, Slc12a2, Shh, Hoxa1, Six1
